# diacyl lipopeptide binding

Organism: Homo sapiens
Source: Gene Ontology annotations
Aspect: molecular function
Evidence codes: IDA direct assay; IEA electronic annotation

Binding to a lipopeptide containing a nonprotein moiety consisting of two acyl groups.

Genes annotated directly (1):
- TLR6 (toll like receptor 6): enables, IEA

Complexes and other annotated entities (1):
- TLR2-TLR6 toll-like receptor complex: enables, IDA PMID:11431423

Identifier: GO:0042498
Synonyms: diacylated lipopeptide binding
Parent terms: is a lipopeptide binding
